# high mobility group box 1 binding

Organism: Rattus norvegicus
Source: Gene Ontology annotations
Aspect: molecular function
Evidence codes: IPI physical interaction

Binding to high mobility group box 1 (HMBGB1).

Genes annotated directly (1):
- Ager (advanced glycosylation end product-specific receptor): enables, IPI with Hmgb1 PMID:22740883

Identifier: GO:0070379
Synonyms: HMGB1 binding
Parent terms: is a cytokine binding
